# Chemokine ligands (CCL)

Organism: Homo sapiens
Source: HGNC gene groups

Chemokines (Greek -kinos, movement) are a family of small cytokines, or signaling proteins secreted by cells. Their name is derived from their ability to induce directed chemotaxis in nearby responsive cells; they are chemo tactic cyto kines. Proteins are classified as chemokines according to shared structural characteristics such as small size (they are all approximately 8-10 kilodaltons in size), and the presence of four cysteine residues in conserved locations that are key to forming their 3-dimensional shape. However, these proteins have historically been known under several other names including the SIS family of cytokines, SIG family of cytokines, SCY family of cytokines, Platelet factor-4 superfamily or intercrines. Some chemokines are considered pro- inflammatory and can be induced during an immune response to recruit cells of the immune system to a site of infection, while others are considered homeostatic and are involved in controlling the migration of cells during normal processes of tissue maintenance or development. Chemokines are found in all vertebrates, some viruses and some bacteria, but none have been described for other invertebrates.  Chemokines have been classified into four main subfamilies : CXC, CC, CX3C and XC. All of these proteins exert their biological effects by interacting with G protein -linked transmembrane receptors called chemokine receptors, that are selectively found on the surfaces of their target cells.

Members (42):
CXCL16, CXCL6, CXCL2, CCL4L2, CXCL8, CCL14, CCL27, CCL4, CCL1, CXCL10, CCL17, CCL5, CCL22, CCL19, CCL20, CXCL13, CXCL3, CCL15, CXCL1, CXCL11, CCL18, CCL2, CXCL14, CCL16, CCL28,
CXCL9, CCL3, CXCL12, XCL1, XCL2, CCL4L1, CX3CL1, CCL13, CCL25, CXCL17, CCL3L3, CCL7, CCL8, CCL23, CCL3L1, CXCL5, CCL21

Further genes annotated to more specific terms (3):
- CCL11 (C-C motif chemokine ligand 11)
- CCL24 (C-C motif chemokine ligand 24)
- CCL26 (C-C motif chemokine ligand 26)

Identifier: HGNC group 483
Parent terms: subgroup of Cytokines
Child terms with annotated genes: Eotaxins (3)
